Organism: Mus musculus
Source: Mouse Genome Informatics, Mammalian Phenotype annotations of single-gene genotypes

Genes whose perturbation gives this phenotype (5):
- Arhgap33 (Rho GTPase activating protein 33): Arhgap33<tm1.1Wbm>/Arhgap33<tm1.1Wbm> PMID:22810622
- Atp2b2 (ATPase, Ca++ transporting, plasma membrane 2): Atp2b2<tm1Ges>/Atp2b2<tm1Ges> PMID:16529873
- Chrm1 (cholinergic receptor, muscarinic 1, CNS): Chrm1<tm1Nmn>/Chrm1<tm1Nmn> PMID:15721569
- Sptbn4 (spectrin beta, non-erythrocytic 4): Sptbn4<qv-lnd2J>/Sptbn4<qv-lnd2J> PMID:11528393
- Tuba1a (tubulin, alpha 1A): Tuba1a<Jna>/Tuba1a<+> PMID:17218254

Phenotype: abnormal auditory cortex morphology
any structural anomaly in the region of the cerebral cortex that receives the auditory radiation from the medial geniculate body, a thalamic cell group receiving auditory input from the cochlear nuclei in the rhombencephalon and is responsible for processing of auditory (sound) information
Identifier: MP:0004631
Parent terms: is a abnormal temporal lobe morphology
Child terms with annotated genes: abnormal auditory cortex tonotopy (1)
